Organism: Homo sapiens
Source: Harmonizome dataset GWASdb SNP-Phenotype Associations
Set type: phenotype
Association: gene-phenotype associations by manual GWAS curation
Measurement: genetic association by data aggregation from genome-wide association and other genetic association studies

Genes (104):
- ALDH2 (aldehyde dehydrogenase 2 family member)
- PLCE1 (phospholipase C epsilon 1)
- ADH1B (alcohol dehydrogenase 1B (class I), beta polypeptide)
- HECTD4 (HECT domain E3 ubiquitin protein ligase 4)
- CHEK2 (checkpoint kinase 2)
- RUNX1 (RUNX family transcription factor 1)
- ACAD10 (acyl-CoA dehydrogenase family member 10)
- HEATR3 (HEAT repeat containing 3)
- SLC52A3 (solute carrier family 52 member 3)
- PDE4D (phosphodiesterase 4D)
- PLOD3 (procollagen-lysine,2-oxoglutarate 5-dioxygenase 3)
- XBP1 (X-box binding protein 1)
- CHRM2 (cholinergic receptor muscarinic 2)
- ADH4 (alcohol dehydrogenase 4 (class II), pi polypeptide)
- ST6GAL1 (ST6 beta-galactoside alpha-2,6-sialyltransferase 1)
- FCRL6 (Fc receptor like 6)
- TRAFD1 (TRAF-type zinc finger domain containing 1)
- BRAP (BRCA1 associated protein)
- CCDC63 (coiled-coil domain containing 63)
- SMG6 (SMG6 nonsense mediated mRNA decay factor)
- PTPN2 (protein tyrosine phosphatase non-receptor type 2)
- SLC22A17 (solute carrier family 22 member 17)
- ITPR2 (inositol 1,4,5-trisphosphate receptor type 2)
- PES1 (pescadillo ribosomal biogenesis factor 1)
- SYK (spleen associated tyrosine kinase)
- NANP (N-acetylneuraminic acid phosphatase)
- KCNQ2 (potassium voltage-gated channel subfamily Q member 2)
- CSNK1A1 (casein kinase 1 alpha 1)
- SLC2A9 (solute carrier family 2 member 9)
- HSP90AA6P (heat shock protein 90 alpha family class A member 6, pseudogene)
- NOC3L (NOC3 like DNA replication regulator)
- SLC39A6 (solute carrier family 39 member 6)
- SEMA5B (semaphorin 5B)
- OCA2 (OCA2 melanosomal transmembrane protein)
- TMC1 (transmembrane channel like 1)
- MTAP (methylthioadenosine phosphorylase)
- PEBP4 (phosphatidylethanolamine binding protein 4)
- CDH17 (cadherin 17)
- FKBP1A (FKBP prolyl isomerase 1A)
- MCC (MCC regulator of Wnt signaling pathway)
- KANK1 (KN motif and ankyrin repeat domains 1)
- CLN3 (CLN3 lysosomal/endosomal transmembrane protein, battenin)
- WWOX (WW domain containing oxidoreductase)
- SREBF2 (sterol regulatory element binding transcription factor 2)
- DGKH (diacylglycerol kinase eta)
- TFDP1 (transcription factor Dp-1)
- IKZF3 (IKAROS family zinc finger 3)
- MUC1 (mucin 1, cell surface associated)
- TSPAN11 (tetraspanin 11)
- ZFAND5 (zinc finger AN1-type containing 5)
- SGF29 (SAGA complex associated factor 29)
- TEX41 (testis expressed 41)
- FAM167A (family with sequence similarity 167 member A)
- ST6GAL2 (ST6 beta-galactoside alpha-2,6-sialyltransferase 2)
- CUBN (cubilin)
- IL18R1 (interleukin 18 receptor 1)
- JAZF1 (JAZF zinc finger 1)
- AMPH (amphiphysin)
- TBL2 (transducin beta like 2)
- TRPC4 (transient receptor potential cation channel subfamily C member 4)
- ABCC8 (ATP binding cassette subfamily C member 8)
- AGBL4 (AGBL carboxypeptidase 4)
- DIP2B (DIP2 acetate--CoA ligase B (putative))
- SULT1A1 (sulfotransferase family 1A member 1)
- PTPRM (protein tyrosine phosphatase receptor type M)
- ADH1C (alcohol dehydrogenase 1C (class I), gamma polypeptide)
- ATF1 (activating transcription factor 1)
- POSTN (periostin)
- USP18 (ubiquitin specific peptidase 18)
- DOCK9 (dedicator of cytokinesis 9)
- JAZF1-AS1 (JAZF1 antisense RNA 1)
- AXDND1 (axonemal dynein light chain domain containing 1)
- HLA-DPA1 (major histocompatibility complex, class II, DP alpha 1)
- ATXN2L (ataxin 2 like)
- LGR4 (leucine rich repeat containing G protein-coupled receptor 4)
- SPNS1 (SPNS lysolipid transporter 1, lysophospholipid)
- LOC646762
- CADM2 (cell adhesion molecule 2)
- ADH1A (alcohol dehydrogenase 1A (class I), alpha polypeptide)
- THOC5 (THO complex subunit 5)
- CLYBL (citramalyl-CoA lyase)
- HLA-DQA1 (major histocompatibility complex, class II, DQ alpha 1)
- IL1RAP (interleukin 1 receptor accessory protein)
- BCAT1 (branched chain amino acid transaminase 1)
- ARHGEF10L (Rho guanine nucleotide exchange factor 10 like)
- HCG18 (HLA complex group 18)
- DOCK2 (dedicator of cytokinesis 2)
- ABHD6 (abhydrolase domain containing 6, acylglycerol lipase)
- ECPAS (Ecm29 proteasome adaptor and scaffold)
- OSMR (oncostatin M receptor)
- GNAI2 (G protein subunit alpha i2)
- BPTF (bromodomain PHD finger transcription factor)
- ADH6 (alcohol dehydrogenase 6 (class V))
- CCDC117 (coiled-coil domain containing 117)
- ESRRG (estrogen related receptor gamma)
- TSC22D2 (TSC22 domain family member 2)
- BDNF-AS (BDNF antisense RNA)
- FADS1 (fatty acid desaturase 1)
- PCDH7 (protocadherin 7)
- MTMR3 (myotubularin related protein 3)
- ERC2 (ELKS/RAB6-interacting/CAST family member 2)
- MTHFR (methylenetetrahydrofolate reductase)
- TMCC1 (transmembrane and coiled-coil domain family 1)
- ELP2 (elongator acetyltransferase complex subunit 2)

Set: esophageal carcinoma
Tumors or cancer of the ESOPHAGUS. (Experimental Factor Ontology, EFO_0002916)
Link: http://jjwanglab.org/gwasdb/gwasdb2/gwasdb2/go_trait/HP:0011459
